Aqp3
Mus musculus, miEAA, NPInter mature

microRNAs (8):
mmu-miR-378a-3p, mmu-miR-331-3p, mmu-miR-186-3p, mmu-miR-3470b, mmu-miR-139-3p, mmu-miR-1927, mmu-miR-670-3p, mmu-miR-691
